Organism: Homo sapiens
Source: GenCC gene-disease validity submissions

Genes (1):
- TMEM231 (transmembrane protein 231): strong (autosomal recessive, Labcorp Genetics (formerly Invitae)) PMID:23012439 PMID:23349226; strong (autosomal recessive, PanelApp Australia) PMID:22179047 PMID:23012439; definitive (autosomal recessive, G2P) PMID:23012439 PMID:23349226

Disease: Joubert syndrome 20
Identifier: MONDO:0013994
